Incidentalome
Homo sapiens, PanelApp Australia gene panels (green: diagnostic grade; amber: borderline; red: low evidence)

This panel was developed and is maintained by VCGS. It contains genes associated with adult-onset cardiac, cancer and neurodegenerative disorders. These genes are excluded from the Mendeliome panel to enable the use of the Mendeliome for panel-agnostic analysis in complex paediatric cases, while minimising the chance of incidental findings related to adult-onset conditions. If analysis of these genes is required, the relevant panel should be requested (e.g. Adult Additional Findings; Neurodegenerative Disease_Adult Onset; Breast Cancer etc).

Genes on the panel (161):
- A2M: red, (monoallelic; Alzheimer disease, MONDO:0004975)
- ACTA2: green, (monoallelic; Aortic aneurysm, familial thoracic 6, MIM# 611788; Multisystemic smooth muscle dysfunction syndrome, MIM# 613834) PMID:30724374
- AKAP9: red, (monoallelic; Long QT syndrome 11, MIM# 611820) PMID:31983240
- ALG10B: red, (monoallelic; long QT syndrome MONDO:0002442) PMID:37071726
- ANG: amber, (monoallelic; Amyotrophic Lateral Sclerosis (MONDO: 0012753; MIM#611895)) PMID:17886298 PMID:16501576
- ANK2: red, (monoallelic; Long QT syndrome 4, MIM# 600919) PMID:31983240
- ANXA11: green, (monoallelic; Inclusion body myopathy and brain white matter abnormalities, MIM# 619733; Amyotrophic lateral sclerosis 23, MIM# 617839) PMID:28469040 PMID:29845112
- APC: green, (monoallelic; Adenomatous polyposis coli, MIM# 175100)
- APOB: green, (monoallelic; Hypercholesterolemia, familial, 2, MIM# 144010)
- APOE: green, (monoallelic; Alzheimer disease 2, MIM# 104310; Hyperlipoproteinemia, type III (MIM#617347)) PMID:27014949 PMID:34058468
- APP: green, (monoallelic; Alzheimer's Disease (MIM#104300)) PMID:17121991 PMID:1520398
- ATP13A2: green, (biallelic; Kufor-Rakeb syndrome, MIM# 606693)
- ATP7B: green, (biallelic; Wilson Disease (MONDO:0010200; MIM #277900)) PMID:8298639 PMID:9554743
- BAP1: green, (monoallelic; Tumor predisposition syndrome, MIM# 614327) PMID:21941004 PMID:23684012
- BARD1: green, (monoallelic; Breast cancer, MONDO:0007254; BARD1-related cancer predisposition, MONDO:0700267)
- BGN: green, (x-linked; Meester-Loeys syndrome, MIM# 300989; Spondyloepimetaphyseal dysplasia, X-linked, MIM# 300106) PMID:30071989 PMID:27632686
- BRCA1: green, (monoallelic; Breast-ovarian cancer, familial, 1, MIM# 604370)
- BRCA2: green, (monoallelic; Breast-ovarian cancer, familial, 2, MIM#612555)
- BRD9: red, (biallelic; Early onset Parkinson Disease MONDO:0017279) PMID:40959972
- CACNA1C: green, (monoallelic; Hypertrophic cardiomyopathy; congenital heart defects) PMID:26253506 PMID:28490369
- CACNA1S: green, (monoallelic; Malignant hyperthermia susceptibility 5, MIM# 601887)
- CACNB2: red, (monoallelic; Brugada syndrome 4, MIM# 611876) PMID:29959160
- CALHM1: red, (unknown)
- CASQ2: green, (both monoallelic and biallelic; Ventricular tachycardia, catecholaminergic polymorphic, 2, MIM# 611938) PMID:611938
- CCNF: amber, (monoallelic; Frontotemporal dementia and/or amyotrophic lateral sclerosis 5, MIM# 619141) PMID:27080313 PMID:31577344
- CDH1: green, (monoallelic)
- CHCHD2: green, (monoallelic; Parkinson disease 22, autosomal dominant MIM#616710) PMID:32068847 PMID:25662902
- CHEK2 (checkpoint kinase 2): green, (both monoallelic and biallelic; Li-Fraumeni syndrome 2 (MIM#609265); {Breast cancer, susceptibility to} (MIM#114480)) PMID:36529819
- CHMP2B: green, (monoallelic; Frontotemporal dementia and/or amyotrophic lateral sclerosis 7 (MIM#600795; MONDO:0010936)) PMID:20301378 PMID:16041373
- CLCC1: amber, (monoallelic; amyotrophic lateral sclerosis MONDO:0004976) PMID:37916886 PMID:37142673
- CLU: red, (unknown; Alzheimer's Disease (MIM#104300))
- COL3A1: green, (both monoallelic and biallelic; Ehlers-Danlos syndrome, vascular type, MIM# 130050; Polymicrogyria with or without vascular-type EDS, MIM# 618343) PMID:28742248 PMID:19455184
- DAGLB: green, (biallelic; Parkinson disease, MONDO:0005180, DALGB-related) PMID:35715418 PMID:40244389
- DDX41: green, (monoallelic; {Myeloproliferative/lymphoproliferative neoplasms, familial (multiple types), susceptibility to} MIM#	616871)
- DICER1: green, (monoallelic)
- DLST: red, (monoallelic; Paragangliomas 7, MONDO:0032771; Pheochromocytoma, MONDO:0008233)
- DNAJC7: amber, (monoallelic; amyotrophic lateral sclerosis) PMID:31768050 PMID:40802071
- DSC2: green, (both monoallelic and biallelic (but biallelic mutations cause a more severe disease form); Arrhythmogenic right ventricular dysplasia 11, MIM# 610476; Arrhythmogenic right ventricular dysplasia 11 with mild palmoplantar keratoderma and woolly hair, MI) PMID:33831308 PMID:17963498
- DSG2: green, (both monoallelic and biallelic; Arrhythmogenic right ventricular dysplasia 10, MIM# 610193; Cardiomyopathy, dilated, 1BB, MIM# 612877) PMID:33949662 PMID:18678517
- DSP: green, (both monoallelic and biallelic; Arrhythmogenic right ventricular dysplasia 8, MIM# 607450; Dilated cardiomyopathy with woolly hair, keratoderma, and tooth agenesis, MIM# 615821) PMID:15941723 PMID:25765472
- FBN1: green, (monoallelic; Acromicric dysplasia (102370); Ectopia lentis, familial (129600)) PMID:29357934
- FTL: green, (monoallelic; Neurodegeneration with brain iron accumulation 3, MIM# 606159) PMID:11438811 PMID:18854324
- FUS: green, (monoallelic; Amyotrophic lateral sclerosis 6, with or without frontotemporal dementia, MIM# 608030) PMID:32941707 PMID:32770214
- GBA1: green, (monoallelic; Parkinson's disease, MONDO:0005180, GBA-related) PMID:35639160
- GLA: green, (x-linked; Fabry disease 301500; Fabry disease, cardiac variant 301500) PMID:8878432 PMID:31613176
- GLT8D1: amber, (monoallelic; amyotrophic lateral sclerosis MONDO:0004976) PMID:30811981 PMID:35525134
- GPD1L: red, (monoallelic; Brugada syndrome 2, MIM# 611777) PMID:17967977 PMID:19666841
- GRN: green, (monoallelic; frontotemporal dementia and/or amyotrophic lateral sclerosis MONDO:0030923) PMID:18184915 PMID:23596077
- HCN4: green, (monoallelic; Sick sinus syndrome 2, MIM# 163800; Aortopathy) PMID:12750403 PMID:15123648
- HOXB13: green, (monoallelic; Prostate cancer, MONDO:0008315; Prostate cancer, susceptibility to, MIM#610997)
- ITM2B: green, (monoallelic; Dementia, familial British MIM#176500; Dementia, familial Danish	MIM#117300) PMID:10391242 PMID:10781099
- KCNE1: green, (both monoallelic and biallelic; Jervell and Lange-Nielsen syndrome 2, MIM# 612347; Long QT syndrome 5, MIM# 613695)
- KCNE2: red, (monoallelic; Long QT syndrome 6, MIM# 613693) PMID:31983240 PMID:28794082
- KCNH2: green, (monoallelic; Long QT syndrome 2, MIM# 613688; Short QT syndrome , MIM#1 609620) PMID:31983240
- KCNQ1: green, (both monoallelic and biallelic (but biallelic mutations cause a more severe disease form); Long QT syndrome 1, MIM# 192500; Short QT syndrome 2, MIM# 609621)
- LDLR: green, (monoallelic; Hypercholesterolemia, familial, 1, MIM# 143890) PMID:10978268
- LGALSL: amber, (unknown; Amyotrophic lateral sclerosis	MONDO:0004976) PMID:30940688
- LMNA: green, (both monoallelic and biallelic; Cardiomyopathy, dilated, 1A, MIM# 115200; Arrhythmogenic right ventricular cardiomyopathy) PMID:22199124 PMID:25837155
- LRP10 (LDL receptor related protein 10): green, (monoallelic; Parkinson disease MONDO:0005180) PMID:36434476 PMID:33913039
- LRRK2: green, (monoallelic; Parkinson Disease type 8 (MONDO:0005180, MIM#607060)) PMID:20301387 PMID:17200152
- LZTR1: green, (both monoallelic and biallelic; Schwannomatosis-2, susceptibility to MIM#615670; Noonan syndrome 10 MIM# 616564)
- MAPT: green, (monoallelic; Supranuclear palsy, progressive (MIM# 601104) AD; Supranuclear palsy, progressive atypical (MIM# 260540) AR) PMID:20838030 PMID:11220749
- MBD4: green, (biallelic; Tumor predisposition syndrome 2 MIM#619975; Hereditary neoplastic syndrome, MBD4-associated MONDO:0015356) PMID:35460607
- MEN1: green, (monoallelic; Multiple endocrine neoplasia 1, MIM# 131100)
- MLH1: green, (both monoallelic and biallelic (but biallelic mutations cause a more severe disease form); mismatch repair cancer syndrome 1 MONDO:0010159)
- MLH3: red, (monoallelic; Colorectal cancer, hereditary nonpolyposis, type 7, MIM# 614385)
- MSH2: green, (unknown)
- MSH6: green, (unknown)
- MUTYH: green, (unknown)
- MYBPC3: green, (both monoallelic and biallelic; Cardiomyopathy, dilated, 1MM, MIM#615396; Cardiomyopathy, hypertrophic, 4, MIM# 115197)
- MYH11: green, (both monoallelic and biallelic; Visceral myopathy 2, MIM# 619350; Megacystis microcolon intestinal hypoperistalsis syndrome, autosomal recessive, MIM#619351) PMID:30071989 PMID:16444274
- MYH7: green, (both monoallelic and biallelic; Cardiomyopathy, dilated, 1S, MIM# 613426; MONDO:0013262) PMID:21483645 PMID:30874888
- MYL2: green, (both monoallelic and biallelic (but biallelic mutations cause a more severe disease form); Myopathy, myofibrillar, 12, infantile-onset, with cardiomyopathy, MIM# 619424; Cardiomyopathy, hypertrophic, 10, MIM# 608758) PMID:23365102 PMID:32453731
- MYL3: green, (both monoallelic and biallelic; Cardiomyopathy, hypertrophic, 8, MIM# 608751) PMID:30681346
- MYLK: green, (both monoallelic and biallelic; Aortic aneurysm, familial thoracic 7, MIM#613780; Megacystis-microcolon-intestinal hypoperistalsis syndrome, MIM#249210) PMID:28602422 PMID:30071989
- NF2: green, (monoallelic; Neurofibromatosis, type 2, MIM# 101000) PMID:33075808
- NOTCH3: green, (monoallelic; Cerebral arteriopathy with subcortical infarcts and leukoencephalopathy 1 125310) PMID:31960911
- NPC1: green, (unknown)
- NPC2: green, (unknown)
- NR4A2: red, (unknown)
- NTHL1: green, (biallelic; NTHL1-associated cancer syndrome) PMID:33454955
- OPTN: green, (both monoallelic and biallelic; Amyotrophic lateral sclerosis 12 with or without frontotemporal dementia (MONDO: 0013264, MIM#613435)) PMID:20428114 PMID:31838784
- PALB2: green, (unknown)
- PANK2: green, (biallelic; Neurodegeneration with brain iron accumulation 1 (MIM#234200)) PMID:24600523 PMID:23447832
- PARK7 (Parkinsonism associated deglycase): green, (biallelic; Parkinson disease 7, autosomal recessive early-onset MIM#606324) PMID:11462174 PMID:11835383
- PBRM1: red, (monoallelic; renal cell carcinoma MONDO:0005086) PMID:25911086
- PCDHA9: amber, (biallelic; amyotrophic lateral sclerosis MONDO:0004976) PMID:38467605
- PCP4: red, (monoallelic; Familial amyotrophic lateral sclerosis, MONDO:0005144, PCP4-related) PMID:39852553
- PCSK9: green, (both monoallelic and biallelic (but biallelic mutations cause a more severe disease form); Familial Hypercholesterolemia 3 (MONDO:0011369; MIM# 603776)) PMID:24404629 PMID:18354137
- PICALM (phosphatidylinositol binding clathrin assembly protein): green, (unknown)
- PINK1: green, (biallelic; Parkinson disease 6, early onset MIM#605909) PMID:29644727 PMID:15955953
- PKP2: green, (both monoallelic and biallelic; Arrhythmogenic right ventricular dysplasia 9, MIM# 609040; Dilated cardiomyopathy, MONDO:0005021, PKP2-related) PMID:30562116 PMID:35059364
- PLA2G2A: red, (monoallelic; colorectal cancer MONDO:0005575) PMID:9272153 PMID:8912789
- PLA2G6: green, (biallelic; Parkinson disease 14, autosomal recessive 612953) PMID:25634434 PMID:26836416
- PMS2: green, (both monoallelic and biallelic (but biallelic mutations cause a more severe disease form); Colorectal cancer, hereditary nonpolyposis, type 4, MIM# 614337; Mismatch repair cancer syndrome 4, MIM# 619101)
- POT1: green, (monoallelic; Telomere syndrome, MONDO:0100137, POT1-related)
- PRKAG2: green, (monoallelic; Cardiomyopathy, hypertrophic 6, MIM# 600858; Glycogen storage disease of heart, lethal congenital, MIM# 261740) PMID:15877279 PMID:17667862
- PRKN: green, (biallelic; Parkinson disease, juvenile, type 2 MIM#600116) PMID:29644727
- PRNP: green, (monoallelic; Prion Disease (MIM#176640); Creutzfeldt-Jakob disease (MIM#123400)) PMID:27910931
- PSEN1: green, (monoallelic; Alzheimer disease, type 3 (MONDO:0011913; MIM#607822)) PMID:20301340 PMID:7596406
- PSEN2: green, (unknown)
- PTEN: green, (monoallelic; Cowden syndrome 1, MIM# 158350) PMID:32588888
- RABL3: red, (monoallelic; pancreatic carcinoma) PMID:31406347 PMID:33353859
- RAD51D: green, (monoallelic; {Breast-ovarian cancer, familial, susceptibility to, 4} 614291) PMID:31937788
- RB1: green, (unknown)
- RBM12: amber, (unknown; Schizophrenia 19 (MIM#617629))
- RET: green, (unknown)
- RNASEL: red, (unknown)
- RNF43: green, (monoallelic; Colorectal cancer, MONDO:0005575; Polyposis, MONDO:0000147) PMID:24512911 PMID:34541672
- RRAD: red, (monoallelic; Brugada syndrome, MONDO:0015263, RRAD-related) PMID:34185406 PMID:31114854
- RYR2: green, (monoallelic; Ventricular tachycardia, catecholaminergic polymorphic, 1, MIM# 604772; Arrhythmogenic right ventricular dysplasia 2, MIM# 600996) PMID:11159936 PMID:25041964
- SCN3B: red, (unknown)
- SCN4B: red, (monoallelic; Long QT syndrome 10, MIM#	611819) PMID:31983240
- SCN5A: green, (monoallelic; Long QT syndrome 3 (MIM#603830); Sick sinus syndrome 1, MIM# 608567) PMID:15671429 PMID:15671429
- SDHAF2: green, (monoallelic; Paragangliomas 2, MIM# 601650)
- SDHB: green, (monoallelic; Paragangliomas 4, MIM# 115310)
- SDHC: green, (monoallelic; Paragangliomas 3, MIM# 605373)
- SDHD: green, (monoallelic; Paragangliomas 1, with or without deafness, MIM# 168000; Pheochromocytoma, MIM# 171300)
- SETX: green, (monoallelic; Amyotrophic Lateral Sclerosis 4, juvenile (MIM#602433)) PMID:15106121 PMID:9497266
- SFPQ: red, (monoallelic; Amyotrophic lateral sclerosis, MONDO:0004976, SFPQ-related) PMID:28392072
- SLC25A11: red, (monoallelic; Paragangliomas 6, MONDO:0032767; Pheochromocytoma, MONDO:0008233)
- SMAD3: green, (monoallelic; Loeys-Dietz syndrome 3, MIM# 613795) PMID:21217753 PMID:30661052
- SNCA: green, (monoallelic; Dementia, Lewy body (MIM#127750); Parkinson disease 1 (MIM#168601)) PMID:32849182 PMID:26858591
- SNCAIP: green, (unknown)
- SNCB: red, (monoallelic; Dementia, Lewy body, MIM#127750) PMID:15365127 PMID:20697047
- SNTA1: red, (monoallelic; Long QT syndrome 12, MIM# 612955) PMID:31983240
- SOD1: green, (both monoallelic and biallelic; Amyotrophic lateral sclerosis 1 MIM#105400; Spastic tetraplegia and axial hypotonia, progressive MIM#618598) PMID:8625408 PMID:21545237
- SORL1: amber, (monoallelic; Alzheimer disease, MONDO:0004975, SORL1-related) PMID:27026413 PMID:39226352
- SPG11: green, (biallelic; Amyotrophic lateral sclerosis 5, juvenile, MIM# 602099) PMID:27318863 PMID:28237315
- SS18L1: amber, (monoallelic; amyotrophic lateral sclerosis (MONDO:0004976)) PMID:25888396 PMID:24360741
- STK11: green, (monoallelic; Peutz-Jeghers syndrome, MIM# 175200)
- TAF15: amber, (monoallelic; amyotrophic lateral sclerosis MONDO:0004976; frontotemporal dementia MONDO:0017276) PMID:28889094 PMID:21438137
- TARDBP: green, (both monoallelic and biallelic; Amyotrophic lateral sclerosis 10, with or without FTD; Frontotemporal lobar degeneration, TARDBP-related (MIM#612069) PMID:18309045 PMID:19609911
- TBK1: green, (monoallelic; Frontotemporal dementia and/or amyotrophic lateral sclerosis 4 (MIM#616439), AD) PMID:25803835 PMID:26581300
- TGFBR1: green, (monoallelic; Loeys-Dietz syndrome 1, MIM# 609192) PMID:30071989 PMID:27879313
- TGFBR2: green, (monoallelic; Loeys-Dietz syndrome 2 , MIM#610168) PMID:30071989 PMID:27879313
- THSD4: green, (monoallelic; Aortic aneurysm, familial thoracic 12, MIM# 619825) PMID:32855533
- TMEM168: red, (monoallelic; Brugada syndrome MONDO:0015263)
- TMEM230: red, (monoallelic; Parkinson disease 21, MONDO:0005180) PMID:30804554 PMID:27270108
- TMEM43: green, (monoallelic; Arrhythmogenic right ventricular dysplasia 5, MIM# 604400; Auditory neuropathy, autosomal dominant 3, MIM# 619832) PMID:18313022 PMID:21214875
- TNNI3: green, (both monoallelic and biallelic; Cardiomyopathy, dilated, 1FF, MIM#613286; Cardiomyopathy, hypertrophic, 7, MIM# 613690) PMID:35838873 PMID:22464770
- TNNT2: green, (monoallelic; Cardiomyopathy, dilated, 1D, MIM# 601494; Cardiomyopathy, hypertrophic, 2, MIM# 115195) PMID:33947203 PMID:11106718
- TP53: green, (unknown)
- TPM1: green, (monoallelic; Cardiomyopathy, dilated, 1Y, MIM# 611878; Cardiomyopathy, hypertrophic, 3, MIM# 115196) PMID:11273725 PMID:23147248
- TRIM28: green, (monoallelic; Wilm's tumour) PMID:30694527
- TSC1: green, (monoallelic; Tuberous sclerosis-1, MIM# 191100)
- TSC2: green, (monoallelic; Tuberous sclerosis-2, MIM# 613254)
- TTN: green, (both monoallelic and biallelic; Dilated cardiomyopathy 1G, MONDO:0011400; TTN-related myopathy, MONDO:0100175) PMID:25589632 PMID:28045975
- TUBA4A: amber, (monoallelic; Amyotrophic lateral sclerosis 22 with or without frontotemporal dementia, MIM# 616208) PMID:28069311 PMID:25374358
- UBQLN2: green, (x-linked; Amyotrophic lateral sclerosis 15, with or without frontotemporal dementia (MONDO: 0010459; MIM#300857)) PMID:21857683 PMID:31319884
- UBQLN4: amber, (monoallelic; amyotrophic lateral sclerosis MONDO:0004976) PMID:28463112 PMID:30804504
- UCHL1: green, (both monoallelic and biallelic; Spastic paraplegia 79A, autosomal dominant, MIM# 620221; Spastic paraplegia 79, autosomal recessive, MIM# 615491) PMID:23359680 PMID:3340629
- UQCRC1: green, (monoallelic; Parkinsonism with polyneuropathy, MONDO:0036193) PMID:33141179 PMID:33248804
- VAPB: green, (unknown)
- VCP (valosin containing protein): green, (monoallelic; Frontotemporal dementia and/or Amyotrophic lateral sclerosis 6 (MONDO:0013501; MIM 613954)) PMID:21145000 PMID:33004675
- VEZF1: red, (monoallelic; dilated cardiomyopathy MONDO:0005021) PMID:36657711
- VHL: green, (monoallelic; von Hippel-Lindau syndrome , MIM#193300)
- VPS13A: green, (biallelic; Choreoacanthocytosis MIM#200150) PMID:26813249 PMID:15824261
- WNK2: amber, (monoallelic; Serrated polyposis syndrome)
- WT1: green, (monoallelic; Denys-Drash syndrome, MIM# 194080; Frasier syndrome, MIM#136680)
- XK: green, (x-linked; McLeod Syndrome with or without chronic granulomatous disease (MIM#300842)) PMID:20301528 PMID:17133513
